# p66shc

Organism: Homo sapiens
Source: Harmonizome dataset GeneRIF Biological Term Annotations
Set type: biological term
Association: gene-biological term associations from literature-supported statements describing functions of genes
Measurement: association by literature curation

Genes (31):
- MAP2K6 (mitogen-activated protein kinase kinase 6)
- SIRT1 (sirtuin 1)
- IKZF3 (IKAROS family zinc finger 3)
- CDKN1B (cyclin dependent kinase inhibitor 1B)
- SHC1 (SHC adaptor protein 1)
- RAC1 (Rac family small GTPase 1)
- MTOR (mechanistic target of rapamycin kinase)
- TP53 (tumor protein p53)
- HRAS (HRas proto-oncogene, GTPase)
- KLF2 (KLF transcription factor 2)
- TNF (tumor necrosis factor)
- APEX1 (apurinic/apyrimidinic endodeoxyribonuclease 1)
- MAPKAPK2 (MAPK activated protein kinase 2)
- GADD45GIP1 (GADD45G interacting protein 1)
- ARF1 (ARF GTPase 1)
- ARHGEF7 (Rho guanine nucleotide exchange factor 7)
- LCK (LCK proto-oncogene, Src family tyrosine kinase)
- ARG2 (arginase 2)
- NFE2L2 (NFE2 like bZIP transcription factor 2)
- PINK1 (PTEN induced kinase 1)
- CAMK2G (calcium/calmodulin dependent protein kinase II gamma)
- FOXO3 (forkhead box O3)
- ARF6 (ARF GTPase 6)
- OLR1 (oxidized low density lipoprotein receptor 1)
- IGF1 (insulin like growth factor 1)
- PRKCB (protein kinase C beta)
- S1PR1 (sphingosine-1-phosphate receptor 1)
- FTMT (ferritin mitochondrial)
- SELE (selectin E)
- GRB2 (growth factor receptor bound protein 2)
- WNT3A (Wnt family member 3A)
